iModulon: Citrate Lyase iModulon
Species: Escherichia coli K-12 MG1655
Database: iModulonDB, dataset modulome
Regulator: Fnr+NarL+Crp+ArcA+DpiA
Function: Citrate lyase complex; TCA cycle
Category: Energy Metabolism
Overlap with the known regulon: precision 50%, recall 71%
Method: independent component analysis of an RNA expression compendium
Expression variance explained: 0.25%

Member genes:
- citT (b0612): citrate:succinate antiporter [Inorganic ion transport and metabolism]
- citG (b0613): triphosphoribosyl-dephospho-CoA synthase [Nucleotide transport and metabolism]
- citX (b0614): apo-citrate lyase phosphoribosyl-dephospho-CoA transferase [Coenzyme transport and metabolism]
- citF (b0615): citrate lyase alpha subunit [Energy production and conversion]
- citE (b0616): citrate lyase beta subunit [Carbohydrate transport and metabolism]
- citC (b0618): citrate lyase synthetase [Coenzyme transport and metabolism]
- hns (b1237): DNA-binding transcriptional dual regulator H-NS [Transcription]
- ydhC (b1660): putative transporter YdhC [Amino acid transport and metabolism]
- yjeO (b4158): conserved inner membrane protein YjeO [Function unknown]
- ghoT (b4559): toxin of the GhoTS toxin-antitoxin system [Function unknown]
